# congenital bile acid synthesis defect 5

Organism: Mus musculus
Source: Alliance of Genome Resources disease annotations
Evidence codes: IEA electronic annotation; TAS traceable author statement

A congenital bile acid synthesis defect characterized by hepatomegaly, liver fibrosis and failure, splenomegaly, and elevated plasma levels of bile acid intermediates that has material basis in homozygous mutation in the ABCD3 gene on chromosome 1p21.

Associated genes (1):
- Abcd3 (ATP-binding cassette, sub-family D member 3): implicated, TAS (Abcd3<tm1Safe>) PMID:25168382 | implicated via orthology, IEA based on ABCD3 (Hsa)

Identifier: DOID:0111066
Synonyms: ABCD3-RELATED CONDITION; CBAS5
Parent terms: is a congenital bile acid synthesis defect
